Gene set: somite 6
Species: Danio rerio
Database: FishEnrichr library Phenotype GeneRIF Predicted zscore
Set type: genes predicted for the term from their co-expression with genes already linked to it

Genes (88):
ackr3b ajuba alcamb amotl2a and1 and2 angptl2b arf1 cdh5 cdkn1ca cdon cdx4 cemip2 cers2b cnn2 col18a1a col1a1a col4a5 col4a6 crabp2b cyp26c1 dld dlx3b efnb2b ephb4a
ephb4b ewsr1a fbn3 fgf3 fgf4 fgfr1a foxc1a fras1 frem1b frem2a frem3 fzd2 fzd7a gar1 gbx2 gli2a gli2b gpc4 greb1 her1 her8a hes1 hey1 hmcn2 hoxc9a
hoxd4a igf2bp1 isl2a ism1 itga8 klf6a krt8 lamb1a lfng meox1 msgn1 myf5 net1 nkx2.7 nog1 nrarpa olig4 pard6gb plod1a prdm1a prdm5 ptch2 rax sec31a selenoh
serpinh1b smo sp9 sulf1 tfap2a tfap2c tp63 vap wls wnt3a wnt5b yap1 ybx1
